phosphatidic acid binding
Sus scrofa, Gene Ontology annotations

Binding to phosphatidic acid, any of a class of glycerol phosphate in which both the remaining hydroxyl groups of the glycerol moiety are esterified with fatty acids.

Identifier: GO:0070300
Synonyms: phosphatidate binding
Parent terms: is a phospholipid binding; is a anion binding
Aspect: molecular function
Evidence codes: IBA biological aspect of ancestor; IEA electronic annotation

Genes annotated directly (1):
- KLHL17 (kelch like family member 17): enables, IBA; IEA

Genes annotated directly: enables, IEA (16):
PITPNM1, GSDMD, DEPTOR, UQCC3, PITPNC1, ATP13A2, CIDEA, NME3, CIDEB, COMMD1, MICALL1, RAPGEF6, MAPKAP1, MARK1, GRAMD1B, RAPGEF2
